Organism: Sus scrofa
Source: Gene Ontology annotations
Aspect: molecular function
Evidence codes: IEA electronic annotation; ISS sequence or structural similarity

Genes annotated directly (1):
- UCP2 (uncoupling protein 2): enables, IEA; ISS

GO term: phosphate ion uniporter activity
Catalysis of the active transport of a phosphate ion across a membrane by a mechanism involving conformational change, where energy for active transport is derived from membrane potential if the solute is charged.
Identifier: GO:0140787
Parent terms: is a phosphate transmembrane transporter activity; is a membrane potential driven uniporter activity
